Organism: Homo sapiens
Source: Enrichr library PFOCR Pathways 2023
Set type: genes read from a pathway figure of a published paper
Resource: https://pfocr.wikipathways.org/

Genes (13):
ARPC4 CTRC DES HEXB HLA-C LUM PLEC PRELP PSAP RPSA STOM TBCA TKT

Gene list: PMC6721316 F1
Study: PMC6721316
